Organism: Mus musculus (genes given as human orthologs)
Source: Harmonizome dataset Allen Brain Atlas Adult Mouse Brain Tissue Gene Expression Profiles
Set type: tissue
Association: gene-tissue associations by differential expression of gene across tissues
Measurement: gene expression by in situ hybridization

High expression (232):
CDC6 SLC46A2 AWAT2 PRDX2 PTGER2 NOX3 ANXA1 CNGB3 NKAIN4 LIX1 ALDH1A1 MBD5 FOXA1 GIMAP6 GUCY2C BLOC1S6 PMS1 MMP23B PTPRU EN1 VMO1 OR4Q3 LBH NTSR1 KCND3
AGK SLAIN2 CHRNB3 ZBTB41 FERMT2 BUD23 SLC6A3 SPSB2 PXMP4 TFAP2C SLC10A4 SYDE1 GJD3 LRRC69 TMEM132C GLB1 SPEM1 MPHOSPH9 NTN1 AHNAK CERS3 TEDDM1 PUF60 VIPR2 LRRC3B
IGSF10 COLGALT2 RNF152 KLHL1 FSCN3 CHRNA5 SLC4A9 WASF3 APBA1 SPN SLC18A2 WDR25 ARSK RIT1 OARD1 FCHSD1 ISL2 AKR1B1 UBE3D CPNE1 CSTPP1 ATP6V1G1 TTC23L ST6GALNAC1 DECR1
GPAA1 KIF16B CYP2F1 RTN4IP1 APOH IPO11 BET1L KLHL18 XIAP SLC17A8 CACNA2D2 SPDEF MOAP1 COASY C11orf86 RRAGA ELAVL2 EXD1 CIMIP5 FAM184A BRIX1 SPRYD3 EFCAB5 COXFA4L3 ARL6IP1
MOCS3 RNF14 DDC CCDC63 GPSM1 EHF ANKRD34B NTF3 KCNS3 LAMA5 VASH2 SERPINE1 NFKBIB ACSM2A TACR3 IFRD2 SLITRK4 BPNT1 SNU13 TUBB2A C2orf76 AGBL1 SLC7A6 HSDL1 SLC1A4
ATM PDCD2L SIMC1 TOR1AIP2 SLC19A3 ICAM4 IBA57 LCLAT1 PAX5 VWCE YWHAB VAC14 OR51F2 ARMCX6 DENND1B SFTPD TRPC6 TMPRSS12 SGCA SRFBP1 TMOD2 AP2S1 CMBL KCNK5 PLIN3
GPR65 RBMS3 TMEM208 GOLT1A C19orf38 SPATS2L ZNF395 PTP4A1 TPD52L3 LOC100129520 IQCJ EEF1E1 CHIC2 GCH1 VILL VSTM4 RPS20 NUP42 DRD2 KLHDC9 OLFML3 SCN3A GABRP KLHL7 LSS
CST3 PLCXD2 RHOA PAPSS2 ATIC OSBPL11 TRIM39 CLYBL NDNF IGFALS CYTH4 CHRNA3 TTYH2 BNIP2 NANOS3 GLYCTK TBC1D8B COX6B1 MSH3 TMCO6 PARM1 CD3G ZDHHC12 ACHE FOXA2
EXOSC5 GLTPD2 IFFO2 PATE2 PRAF2 WDR11 EIF3L TMEM81 OR2B11 IDI1 SPATA33 CDS2 TIMCC HGD NOP14 SLC39A4 ARMC6 SGCD ELP5 ADCY7 MOGS MAD2L1 SUV39H2 HAUS2 BPGM
TSKS FRMD4B KIF3A LDOC1 DIP2B MTX1 ZDHHC2

Low expression (216):
RBM44, CPA3, PLIN1, HSD17B14, HSCB, CLEC4G, TNIK, LBR, CNOT8, SPAG6, C7orf25, RNFT1, KNL1, S100A13, OXNAD1, IL21R, MS4A2, SLCO6A1, MOV10L1, TOR4A, C1QTNF9B, POLR2G, CAMK1G, COX18, PCGF5,
TDO2, TRIP6, MRPL57, DUSP18, ACTL7A, TNS4, FOXG1, NUDT22, GPR35, LIMK1, C4orf17, TRIM71, MSRB3, PM20D2, UHRF2, DHX29, PKP3, GK, CBR4, TCTN2, WDR54, CHIT1, BHLHE23, ID2, TMEM114,
GRM2, ZNF608, KRT31, CCDC121, GPRC5A, BICC1, EOMES, KCNK7, SLC17A4, PKP2, CLEC4A, FRAS1, EEF2KMT, GPA33, ITGA1, FAM227A, MAGEB5, SAPCD2, DRC9, SHC4, CAPG, PHF6, SPATA31G1, TNFAIP8, TRIM11,
CXorf66, HNRNPF, SOCS6, ZCCHC3, PSMD8, ADRA2B, TBX10, ISLR2, BRD10, AMBP, CYB5R2, LOC102288414, BSND, MAPK7, TAF12, SLC2A9, AQR, ASXL3, MCM4, IGFBP1, SLC28A1, DPY19L2, GDA, ZNF800, HS1BP3,
ACRV1, GALNT16, GPR142, WFIKKN1, GNG10, DTX2, KCNG1, SEC24D, AOC3, CUZD1, ARHGEF26, TRIM8, SACK1E, AP4E1, FARP1, ASPM, HIVEP3, MAP3K5, GNRH1, RNF7, HEMGN, NDC80, C6orf15, JPT2, RFX3,
ZNF503, C12orf60, PTPRR, FOXK1, IRF4, GLIPR2, CYSLTR2, EFHC1, THRB, POLQ, MSGN1, HEBP2, TMEM44, ARHGAP5, MYO1E, SLC12A1, MIXL1, CASP8AP2, DNMT3L, CFAP96, FGF17, COL27A1, CFAP65, ISG20L2, SLC33A2,
P2RY6, EHD2, MYO1H, RALGAPB, ORC2, ARHGAP20, COP1, SERPINB9, FOXA3, FNDC3B, TNNT2, PSORS1C2, RNF20, KLHL3, SLAMF9, PPP1R15B, COX7A1, IVNS1ABP, MBD2, ADAMTS18, NEXN, TOMM34, SLC13A2, CEP20, GKN1,
KRT34, ZDHHC23, PGLS, TMEM236, GALNT7, ADAMDEC1, APEX2, ADAMTS8, RNF41, C5, GSTM2, GDPD5, RBFOX1, PRDM10, ACVR2A, PPP3CA, TG, NETO2, ZDHHC18, ATP10B, SSPN, ISLR, SKA1, C20orf173, SLURP1,
NEK3, MYO9B, NRTN, DISP3, TRIO, FJX1, TFAP2B, GOLGA7B, SLC12A4, TTR, ARTN, CFAP52, LAT2, SH2D6, GTPBP1, MRO

Set: substantia nigra compacta, isthmic part
